# SALL1 (spalt like transcription factor 1)

Organism: Homo sapiens
Source: ChEA3, Enrichr query co-occurrence library
Content: the 300 genes that most often appear with the factor in gene lists submitted for enrichment analysis

Co-occurring genes (298):
NCOA3, SOX2, DLEC1, SOX11, SOX9, PXDN, EGR1, LRIG1, CCND1, FGFR2, NR2F2, AURKB, DUSP6, FOS, SALL3, CADM1, PAX6, CDH2, BHLHE40, ID4, ID2, FGFR1, SFRP1, MYCN, LPAR1,
SGK1, ZFHX3, ZFP36L1, CELSR1, ZEB2, GLI2, PTP4A3, KLF4, GJA1, PLPP3, TBX3, HHAT, PDGFRA, HOOK2, EPHA4, IGFBP3, FZD9, MEIS2, MAF, NELL2, TENM4, VCAN, TCF7L2, CHD7, EDNRB,
WNT5A, CCN2, SPRY4, PROX1, CCND2, GATD3, JUN, NTRK2, MEIS1, CDH11, IGFBP5, TNC, CHD6, SEMA6A, SPARC, EFNB2, ENC1, NFIA, CACNA1A, DDR2, NFIB, CXCL12, SORL1, SFRP2, ID3,
NCAM1, MAFB, BMP7, DDIT4, JARID2, SALL4, GLI3, FST, SOX6, PTCH1, FLRT2, SOX4, CXXC1, NRG1, TINAGL1, NTM, NR5A2, ZFHX4, EFNA5, KIF26B, PTPRD, PDPK1, MKI67, JAG1, ID1,
ABCA1, NAV2, THBS2, CDKN1A, DPYSL2, LOXL2, BMP2, RUNX1T1, TLE4, SPRY2, AKAP12, EYA1, HOOK1, ANK1, CTDSP2, ARL4C, AUTS2, SMAD7, MRTFA, FAT1, IGFBP2, ADAMTS1, FN1, TGFB2, TNS3,
TSHZ3, NR4A2, TEAD1, PRDM1, ETV1, MYO10, CXCL10, GFRA1, CA2, TGIF1, SERPINE2, TXNIP, CADPS2, NR2F1, PIK3R1, SEMA6D, SOCS2, EGFR, PIGU, MN1, MLF2, PCDHB16, HMGA2, ELAVL2, PCDH7,
COL18A1, GPC6, ENPP2, EPAS1, DPYSL3, SOX5, GLDC, MAP1B, ESRRG, SHISA2, ADGRL2, TRPS1, VSIG2, IRS2, BTG2, KLF9, SERPINB8, LIFR, ELMO1, ROBO1, TNS1, SULF1, DCLK1, CCN1, DACH1,
ZIC2, DUSP12, ANK2, MYC, PRRX1, ITGA6, COL4A1, NRP1, LEF1, CRMP1, NUAK1, ARID5B, NTN1, PSAT1, FOXC1, FZD7, PDZRN3, ETS1, SMIM29, KIT, EBF1, ZFPM2, KIAA1217, KIF5C, PITX2,
CREB5, KLF6, EPHA2, BNC2, FOXO1, NID2, PBX1, NOTCH1, MME, EBF3, ZBTB16, CITED2, TUBB2B, CYP26B1, PODXL, IGF2BP1, EGLN3, MEF2C, ZNF462, RGMA, GDF15, APOE, IRX3, GAS1, COL5A1,
COL1A1, TGFBI, FKBP5, NEFL, ATP1B1, FRMD4A, NFIX, OSER1, CXCR4, TOX, COL1A2, RHOB, TIMP3, BCL11A, INHBA, BDNF, IGF1R, LAMA1, ZFP36L2, FBN2, ITM2C, DST, NPAS3, CYP1B1, POLR2D,
CDK6, SLIT2, TCF7L1, FAT4, ADAM12, VIM, PTPRZ1, VEGFA, SHROOM3, PKN1, HS3ST3B1, SMOC1, ETV5, MSX1, BCAT1, EGR2, RRM2, SOCS3, PREX1, SPRY1, FOXP1, OTX2, SLC1A3, ATF3, SLC2A3,
FANCA, SULF2, SGK3, BMPER, UNC5B, DACT1, C3, FZR1, FGFR3, SEMA3A, RUNX1, CEMIP2, EPHA7, GRIK3, JAM2, NPPC, VCAM1, INHBB, LRP2, MEST, COL4A2, PHLDA1, PIPOX
